Organism: Homo sapiens
Source: Gene Ontology annotations
Aspect: molecular function
Evidence codes: IBA biological aspect of ancestor

Shown not to apply (1):
- THNSL2: enables, IBA

GO term: threonine synthase activity
Catalysis of the reaction: O-phospho-L-homoserine + H2O = L-threonine + phosphate.
Identifier: GO:0004795
Parent terms: is a carbon-oxygen lyase activity, acting on phosphates
